# anaphase-promoting complex-dependent catabolic process

Organism: Bos taurus
Source: Gene Ontology annotations
Aspect: biological process
Evidence codes: IBA biological aspect of ancestor; IEA electronic annotation; ISS sequence or structural similarity

The chemical reactions and pathways resulting in the breakdown of a protein or peptide by hydrolysis of its peptide bonds, initiated by the covalent attachment of ubiquitin, with ubiquitin-protein ligation catalyzed by the anaphase-promoting complex, and mediated by the proteasome.

Genes annotated directly (15):
- ANAPC10 (anaphase promoting complex subunit 10): involved in, IEA; IBA; ISS
- ANAPC11 (anaphase promoting complex subunit 11): involved in, IEA; ISS
- ANAPC13 (anaphase promoting complex subunit 13): involved in, ISS; IEA
- ANAPC15 (anaphase promoting complex subunit 15): involved in, ISS
- ANAPC16 (anaphase promoting complex subunit 16): involved in, ISS
- ANAPC4 (anaphase promoting complex subunit 4): involved in, IEA; IBA
- ANAPC5 (anaphase promoting complex subunit 5): involved in, IBA; IEA
- CDC20 (cell division cycle 20): involved in, IBA; IEA
- CDC20B (cell division cycle 20B): involved in, IBA
- CDC23 (cell division cycle 23): involved in, ISS; IBA
- CDC26 (cell division cycle 26): involved in, IEA; ISS
- CDC27 (cell division cycle 27): involved in, ISS; IBA
- ECRG4 (ECRG4 augurin precursor): involved in, IBA
- UBE2C (ubiquitin conjugating enzyme E2 C): involved in, ISS; IBA
- UBE2S (ubiquitin conjugating enzyme E2 S): involved in, ISS; IEA

Genes annotated directly: involved in, IEA (7):
- A0A3Q1M862
- A0AAA9TGT8
- ANAPC1 (anaphase promoting complex subunit 1)
- ANAPC2 (anaphase promoting complex subunit 2)
- ANAPC7 (anaphase promoting complex subunit 7)
- CDC16 (cell division cycle 16)
- FZR1 (fizzy and cell division cycle 20 related 1)

Identifier: GO:0031145
Synonyms: anaphase-promoting complex-dependent proteasomal ubiquitin-dependent protein breakdown; anaphase-promoting complex-dependent proteasomal ubiquitin-dependent protein catabolic process; anaphase-promoting complex-dependent proteasomal ubiquitin-dependent protein catabolism; anaphase-promoting complex-dependent proteasomal ubiquitin-dependent protein degradation; APC-dependent proteasomal ubiquitin-dependent protein catabolic process; APC-dependent proteasomal ubiquitin-dependent protein catabolism
Parent terms: is a proteasome-mediated ubiquitin-dependent protein catabolic process
